clathrin coat of trans-Golgi network vesicle
Gallus gallus, Gene Ontology annotations

A clathrin coat found on a vesicle of the trans-Golgi network.

Identifier: GO:0030130
Synonyms: clathrin coat of TGN vesicle
Parent terms: is a clathrin vesicle coat; part of Golgi apparatus; part of trans-Golgi network transport vesicle membrane
Child terms with annotated genes: AP-1 adaptor complex (10)
Aspect: cellular component
Evidence codes: IBA biological aspect of ancestor; IEA electronic annotation

Genes annotated directly (1):
- SYNRG (synergin gamma): part of, IBA

Genes annotated directly: part of, IEA (4):
CLTA, CLTB, CLTC, CLTCL1

Further genes annotated to more specific terms (10):
- AFTPH (aftiphilin)
- AP1B1 (adaptor related protein complex 1 beta 1 subunit)
- AP1G1 (adaptor related protein complex 1 gamma 1 subunit)
- AP1M1 (adaptor related protein complex 1 mu 1 subunit)
- AP1S2 (adaptor related protein complex 1 sigma 2 subunit)
- AP1S3 (adaptor related protein complex 1 sigma 3 subunit)
- AP2B1 (adaptor related protein complex 2 beta 1 subunit)
- CLBA1 (clathrin binding box of aftiphilin containing 1)
- LOC107050649 (AP-1 complex subunit sigma-1A-like)
- SLC18A3 (solute carrier family 18 member A3)
